Relations of Homo sapiens GGT6 in curated interaction databases, through Pathway Commons

GGT6 interacts with ADAM33 (BioGRID) [PMID 32296183]; BMP10 (IntAct/BioGRID) [PMID 32296183]; CTBP2 (BioGRID) [PMID 30585266]; CUL4A (BioGRID) [PMID 30945288]; ENTPD3 (IntAct/BioGRID) [PMID 32296183]; FAIM2 (IntAct/BioGRID) [PMID 32296183]; FAM3C (IntAct/BioGRID) [PMID 32296183]; GRINA (IntAct/BioGRID) [PMID 32296183]; NOTCH3 (BioGRID) [PMID 25356737]; SEC22A (IntAct/BioGRID) [PMID 32296183]; TMBIM1 (IntAct/BioGRID) [PMID 32296183]; TNMD (IntAct/BioGRID) [PMID 32296183].